Organism: Mus musculus
Source: Enrichr library Allen Brain Atlas
Set type: genes expressed above or below the brain average in a brain structure
Resource: http://www.brain-map.org/

Up-regulated or higher (301):
ZNF420 Dapk2 Sbno2 Ntsr1 Igf2 Tspan6 Spats2l Mycbpap Vmo1 Lsm5 Ttc23l Il13ra1 Vsx1 Cst8 Tyrp1 Ehf Gpsm1 Iqcj Tlr3 Or52i2 Lbh Spaca1 Icam4 Prdx2 Ctrc
Slc10a4 Atic Cntnap4 Rbms3 Spag1 Sema4d Gch1 Pglyrp1 Slc6a16 Ghsr Etfdh Slc4a9 Slc38a1 Xcr1 Letm2 Gpr82 Atg7 Trp53i13 Spn Akr1b1 Cgn Pax5 Gabrp Sv2c Nat8b-ps
Chrna5 Cadm2 Foxa1 P2ry10 Dppa4 Arhgap24 Spem1 Ovca2 G3bp1 Gpr158 Bnc2 Scgb3a1 Chrnb3 Gpr161 Ggt1 Upk3a Aqp9 Itln1 Fam184a Vash2 Pbx3 Zbtb41 KIAA0020 Mef2a Atp6v1g1
Rgr Camsap1 Nup42 Ube3d C19ORF38 Fcgrt Ywhaq Gk Spats1 Tmem132c Styxl1 Cftr Gucy2c Pip Nrap Sema6d Prr5 Igsf10 Isl2 Eps8l1 Retsat Bnip2 Rnaseh2b UGT1A4 Ankrd34b
Shisa2 Sox21 Ttc12 Fam98c Zfp618 Mageb16 Wdr25 Cmbl Nudcd2 Nrip3 Surf2 Rbbp6 Rccd1 Abra Alppl2 Slain2 Eddm3b Isg20 Tacc3 Awat2 Dhrs7c Mpo F2 OR3A3 Casq1
Nupr1 Pabpc4l Cdc42ep5 Decr1 Fbxl4 Hnf4g Maoa Mfsd6l Lap3 Rbm6 F2r Dnpep Slc17a2 Kcnh6 Tmem38b Wasf3 Mif Kif3a Dnase1l3 Agmat Gbf1 Lrrc3b Efcab5 Clec4d Rcan3
Apba1 Angptl3 Fgl2 Vamp2 Sdc2 Nkain4 Mgp Rhcg Ptger2 Tspo2 Ccdc63 Dennd1b Serping1 Atp2a3 Hmgcs2 Frmd4b Slc13a3 Aqp2 Phospho2 Plpp5 Hsf2bp Pms1 C12ORF5 Akr1b10 Art4
Cast Aldh1l1 Ace2 Asf1a Or4q3 Spsb2 Vwce Fgf3 Gsdme Isoc1 Mylk Abcc12 Muc20 Lss Grip2 Sardh Pdcd1 Abca1 Or4k1 Fank1 Ctps1 Fchsd1 Golt1b Pard6a Fgf21
C14ORF39 Plcxd2 Tmprss11d Bud23 Angptl7 F13b Fscn3 Nipsnap3a Lrrc69 Ears2 Sncg Slc18a2 Shd Caskin2 Ccn1 Tacr3 Rnase4 Fcrl5 Slc46a2 Lix1 Cdc6 Syt17 Cd200r1 Pnpo Hoxc11
Kcns3 Haus6 Ntn1 Ret Cabyr Kcnd3 Clic6 Timcc Ppm1d Tgfbr1 Pbxip1 Cpxm2 Zmym1 Anxa1 Slc6a3 Gfra1 Clptm1l Lyzl4 Chrna3 Drd2 Dppa5a Pah Il12a Edn3 Fbln1
Ino80c Aldh1a1 Fabp5 Ddc Klhl1 CSHL1 Ucp1 Krt16 Ldoc1 Vill E2f2 Trpc6 Vat1 Chrm5 Apln Gtf2a1l Ung Slc1a4 Ptger4 Retreg1 Pign Slc10a1 Magi3 Lipa CYP2F1
Foxa2 Lair1 Mboat1 Osbpl11 Ydjc Ctnna1 Tnfrsf17 Mageh1 Sycp1 Il2rg Gsta3 Vars1 Pnpla2 Chrna4 Pla1a Zdhhc2 Or5a1 Ptpru Tesmin Tmprss3 Bend5 En1 Gpr65 St6galnac1 Ugt2a3
Sncaip

Down-regulated or lower (300):
Acap3 Adcy8 Adgrg4 Adra1a Amt Aoc3 Apbb1 Arid5a Atf5 B3gnt7 Bcl11a Bcorl1 Bhlhe40 Bicc1 Boc Bsdc1 Bysl C11ORF91 C20ORF194 C4ORF17 Ca11 Ccdc57 Ccdc80 Ccdc97 Cd72
Cdc26 Cdca8 Cdh7 Cfap52 Chst8 Chsy3 Cib1 Cklf Cnot8 Cntn3 Coch Col23a1 Col27a1 Col5a3 Coro2b Crim1 Cryzl1 Cul4b Cyld Dars2 Dhx32 Disp3 Dlg5 Dmxl1 Dpp8
Dpy19l1 Drc10 Drd1 Dusp4 Dusp9 Dync2i1 E2f3 E2f5 Ecel1 Egr1 Ehmt1 Ell2 Eml1 Endou Ep300 Hlf Ephx1 Evx1 Exoc5 Eya4 Farp1 Fem1c Fibcd1 Filip1 Foxf2
Fras1 Fstl4 Gabpa Gabrd Gabrg3 Gas2l1 Gas2l3 Gdpd5 Gimap4 Gipr Gnai3 Golga7b Gpr176 Gpr19 Gpsm3 Greb1l Grm6 Grm7 Gsc2 Gstm1 Gstm2 Gtf2a1 H1f3 Hdac2 Hebp2
Helz Hgs Hivep3 Hrh1 Hscb Hsd11b1 Hsd17b14 Hspa12b Ifit1 Ift27 Il22ra1 Il5ra INS Itpr3 Kcnab1 Kcnf1 Kcnh7 Kctd20 Kdm6a Khsrp KIAA0101 KIAA1377 Krt82 Krt84 Krtcap2
Laptm4b Lhx9 Limk1 Lin9 Lipt2 LOC102288414 LOC730159 Lypd4 Lypd6 Map3k5 Mapk15 Marchf7 Mbip Mcm7 Mdga2 Med1 Med10 Meig1 Meis2 Meox1 Midn Mier3 Mixl1 Mphosph10 Mrpl24
Ms4a13 Msh5 Msh6 Mxd1 Mybpc1 Myo1b Myo9b Myod1 Nexn Nfam1 Npvf Npy Nt5c Nup107 Nup153 Osbpl1a Otof Pacsin3 Pak1ip1 Pag1 Pard3b Pcdh7 Pcdha11 Pcdha7 Pcdhga11
Pdp1 Penk Pex11b Pglyrp3 Phf3 Pik3cb Pak1 Plac8l1 Plbd2 Plk5 Polh Polq Pou5f2 Ppargc1b Ppil1 Ppp1r15b Ppp3ca Prdm10 Prpf3 Prpf38b Psmd8 Ralgapb Rbfox1 Rbl2 Rbm14
Rbm15 Rc3h1 Rdh12 Reln Rev3l Rgs4 Rhbdl3 Rhot1 Ripk2 Rnaseh1 Rnf19b Rnf41 Rrm1 Rtf1 Rtl5 Rxrg Sall3 Sdf2l1 Sel1l3 Setdb1 Sh3pxd2a Shc4 Sit1 Slc17a8 Slc37a1
Slc40a1 Slco1c1 SLCO6A1 Slf1 Slurp1 Smtnl2 Smyd3 Socs3 Sorcs1 Xdh Sp4 Spata22 Spata24 Spock1 Srsf7 Ss18 Sst St8sia4 Stag2 Stk32b Stxbp4 Stxbp5l Styxl2 Suox Susd2
Syt10 Taf9b Tapt1 Tbc1d30 Tbk1 Tbl1x Tctn2 Tesk1 Tex22 Tfap2b Thrb Tm2d2 Tmem109 Tmem209 Tmem41a Tmem44 Tmem52 Tmem89 Tnfaip8 Tnrc18 Tomm34 Top2b Tor2a Tox Trhde
Trim8 Trio Trpv2 Tsen34 Tubgcp6 Ubxn6 Utp18 Utrn Vsig10l Wasf1 Wdr33 Ythdc1 Zc3h11a Zcchc3 Zdhhc21 Zfp112 Zfp428 Zfp473 Zfp609 Zfp652 Zfp771 Zfp800 Zfp804a ZNF408 ZNF595

Gene list: Substantia nigra, compact part
